Organism: Homo sapiens
Source: miEAA, miRPathDB GO Biological process mature

microRNAs (28):
- hsa-miR-101-3p
- hsa-miR-1246
- hsa-miR-125a-5p
- hsa-miR-135a-5p
- hsa-miR-140-5p
- hsa-miR-145-5p
- hsa-miR-155-5p
- hsa-miR-185-5p
- hsa-miR-199a-5p
- hsa-miR-200b-3p
- hsa-miR-200c-3p
- hsa-miR-203a-3p
- hsa-miR-205-5p
- hsa-miR-21-5p
- hsa-miR-223-3p
- hsa-miR-29a-3p
- hsa-miR-29b-3p
- hsa-miR-3201
- hsa-miR-33a-5p
- hsa-miR-33b-5p
- hsa-miR-34a-3p
- hsa-miR-34b-5p
- hsa-miR-429
- hsa-miR-4693-5p
- hsa-miR-4791
- hsa-miR-487b-3p
- hsa-miR-624-3p
- hsa-miR-744-5p

microRNA set: regulation of mesenchymal cell proliferation
